Compound: Iodophenpropit
Species: Homo sapiens
Database: DSigDB
Evidence: ChEMBL activity

Targets (2):
- CYP1A2 (cytochrome P450 family 1 subfamily A member 2): AC50 15848.9 nM
- CYP3A4 (cytochrome P450 family 3 subfamily A member 4): AC50 794.33 nM; Potency 794.3 nM
